# androgen biosynthetic process (GO:0006702)

Organism: Homo sapiens
Source: miEAA, GO Annotations indirect mature

microRNAs (104):
hsa-miR-100-5p hsa-miR-10a-5p hsa-miR-1206 hsa-miR-1233-5p hsa-miR-1238-5p hsa-miR-124-3p hsa-miR-1255a hsa-miR-1255b-5p hsa-miR-125b-5p hsa-miR-1266-3p hsa-miR-127-5p hsa-miR-137-3p hsa-miR-1470 hsa-miR-147a hsa-miR-148a-5p hsa-miR-181a-5p hsa-miR-1827 hsa-miR-185-5p hsa-miR-192-5p hsa-miR-205-5p hsa-miR-2116-5p hsa-miR-214-3p hsa-miR-215-5p hsa-miR-219a-2-3p hsa-miR-22-5p
hsa-miR-26b-3p hsa-miR-26b-5p hsa-miR-28-5p hsa-miR-298 hsa-miR-30c-1-3p hsa-miR-30c-2-3p hsa-miR-30c-5p hsa-miR-3121-5p hsa-miR-3139 hsa-miR-335-5p hsa-miR-3611 hsa-miR-3619-5p hsa-miR-3658 hsa-miR-3664-5p hsa-miR-3928-5p hsa-miR-3929 hsa-miR-412-3p hsa-miR-4261 hsa-miR-4287 hsa-miR-4306 hsa-miR-4478 hsa-miR-4481 hsa-miR-4496 hsa-miR-4524a-3p hsa-miR-4644
hsa-miR-4649-3p hsa-miR-4667-3p hsa-miR-4677-5p hsa-miR-4685-3p hsa-miR-4691-5p hsa-miR-4729 hsa-miR-4745-5p hsa-miR-4758-5p hsa-miR-4797-5p hsa-miR-485-5p hsa-miR-492 hsa-miR-500a-5p hsa-miR-501-5p hsa-miR-5010-3p hsa-miR-5088-3p hsa-miR-516a-3p hsa-miR-516b-3p hsa-miR-5187-5p hsa-miR-5193 hsa-miR-5690 hsa-miR-5696 hsa-miR-574-5p hsa-miR-6165 hsa-miR-651-3p hsa-miR-660-3p
hsa-miR-665 hsa-miR-6729-3p hsa-miR-6731-5p hsa-miR-6746-5p hsa-miR-6749-3p hsa-miR-6754-3p hsa-miR-6757-5p hsa-miR-6758-3p hsa-miR-6771-5p hsa-miR-6778-5p hsa-miR-6788-5p hsa-miR-6792-3p hsa-miR-6793-3p hsa-miR-6806-3p hsa-miR-6818-5p hsa-miR-6837-3p hsa-miR-6853-3p hsa-miR-6867-5p hsa-miR-6878-5p hsa-miR-6884-5p hsa-miR-708-5p hsa-miR-7160-5p hsa-miR-7162-5p hsa-miR-759 hsa-miR-761
hsa-miR-7977 hsa-miR-8085 hsa-miR-873-5p hsa-miR-96-5p
